# regulation of proteasomal ubiquitin-dependent protein catabolic process

Organism: Homo sapiens
Source: Harmonizome dataset GO Biological Process Annotations
Set type: biological process
Association: gene-biological process associations from curated gene annotations
Measurement: association by literature curation

Any process that modulates the frequency, rate or extent of the breakdown of a protein or peptide by hydrolysis of its peptide bonds, initiated by the covalent attachment of ubiquitin, and mediated by the proteasome. (Gene Ontology, GO_0032434)

Genes (124):
PLK3 ATM ZFAND2A ZNF207 USP14 UBE2C GCLC PBK DTHD1 TRIB2 MAD2L1 SOCS5 SOCS4 PTEN CENPE WNT10B SIRT2 TLK2 FHIT DAB2 ATRAID USP5 RCHY1 SMC5 NSMCE2
WAC UBXN1 PSEN1 HERPUD1 GLMN CCAR2 SVIP CSNK2A2 TAF9 DAB2IP BBS7 PLK1 AURKA CDC27 ANAPC1 USP44 UBE2E1 ESPL1 CSNK2A1 SMAD7 CLU CDC6 KLHL22 BUB1B SUMO1
RAD23B ARAF PRICKLE1 KEAP1 NUB1 DLGAP5 RACK1 SUMO2 COP1 MAD1L1 NKD2 PARK7 FBXO22 HFE PSMG2 SENP1 CDC23 FBXO5 TPR UBE2D1 PSMD10 HSP90AB1 GIPC1 RB1 AXIN1
TTK NELL1 PLK2 TAF1 CDC16 CDC26 BUB3 LRRK2 ANAPC7 ANAPC4 BUB1 UFL1 NEK6 RNF180 AKT1 CUL3 TRIB1 ANAPC5 UBQLN4 BAG6 STIL TRIB3 COMMD1 MAD2L2 GSK3B
APC BAG5 STUB1 IL33 RAD23A ANAPC10 CDC20 ANAPC11 UBE2K MDM2 ANAPC2 PIAS1 CENPF GNA12 HSPBP1 SHH DVL1 TEX14 UBE2V2 N4BP1 PRKN VCP CEBPA CSNK1D

Link: http://amigo.geneontology.org/amigo/term/GO:0032434
